Glutamine amidotransferase (GMPS)
Therapeutic Target Database, literature-reported target

Gene: GMPS
Synonyms: GMP synthetase; GMP synthase [glutamine-hydrolyzing]
Class: Carbon-nitrogen ligase
EC number: EC 6.3.5.2
Function: Involved in the de novo synthesis of guanine nucleotides which are not only essential for DNA and RNA synthesis, but also provide GTP, which is involved in a number of cellular processes important for cell division.

Drugs by highest clinical status
Investigative: 2,3,4-tribromo-6-(2,4-dibromophenoxy)phenol (inhibitor); 3,5-dibromo-2-(2,4-dibromophenoxy)phenol (inhibitor); Decoyinine (inhibitor); 3,4,5-tribromo-2-(2', 4'-dibromo-phenoxy)phenol (inhibitor); Pyrophosphate 2- (inhibitor)
